# MAP3K5 (mitogen-activated protein kinase kinase kinase 5)

Organism: Homo sapiens
Source: KEA3, Cheng.PPI library
Content: binding partners compiled by Cheng and colleagues

Interacting proteins (71):
AKT1, ALK, ARRB1, ARRB2, CDC25A, CIB1, CREBBP, DAB2IP, DAXX, DMD, DUSP19, EIF2AK2, EP300, EPRS1, ERN1, FAS, GADD45B, GLRX, GNA12, GNA13, GSTM1, GSTP1, HSPA1A, HSPA4, IGF1R,
MAP2K3, MAP2K4, MAP2K6, MAP2K7, MAP3K2, MAP3K3, MAP3K6, MAP3K7, MAPK8IP3, MID1, NEDD4, NEDD4L, PDCD6, PPP3R1, PPP5C, PRKAB2, PSMC1, PSMC2, PSMC3, PSMC4, PSMC5, RAB3GAP2, RAF1, RB1CC1, SFN,
SMN1, SOCS1, SOCS3, STUB1, TNFAIP3, TNNT2, TPD52L1, TRAF1, TRAF2, TRAF3, TRAF5, TRAF6, TULP3, TXN, YWHAB, YWHAE, YWHAG, YWHAH, YWHAQ, YWHAZ, ZNF622
